Gene list: PMC3038194__F1
Species: Homo sapiens
Database: Harmonizome dataset PFOCR Pathway Figure Associations 2023
Description: Therapeutic strategies and mechanisms of tumorigenesis of HER2-overexpressing breast cancer (Pathway Figure Optical Character Recognition, )
Study: PMC3038194
Link: https://pfocr.wikipathways.org/figures/PMC3038194__F1.html
Set type: pathway

Genes (14):
AR, EGF, NRG2, NRG3, FOS, ELK1, JUN, BAD, HBEGF, TGFA, EGFR, NRG1, MTOR, GRB2
